# CEPHAPIRIN SODIUM

Organism: Homo sapiens
Source: DSigDB
Evidence: approved drug, PubChem bioassay activity

Targets (4):
- POLH (DNA polymerase eta): Potency 2.8184 uM
- MPHOSPH8 (M-phase phosphoprotein 8): Potency 31.6228 uM
- POLI (DNA polymerase iota): Potency 11.2202 uM
- POLB (DNA polymerase beta): Potency 14.1254 uM
